Organism: Homo sapiens
Source: Human Phenotype Ontology gene annotations

Genes with this phenotype in their diseases (36):
- AMOTL1 (angiomotin like 1): craniofaciocardiohepatic syndrome (OMIM:621192, 1/1)
- ARPC4 (actin related protein 2/3 complex subunit 4): developmental delay, language impairment, and ocular abnormalities (OMIM:620141, 1/7)
- CPLX1 (complexin 1): Wolf-Hirschhorn syndrome (ORPHA:280, frequent); Wolf-Hirschhorn syndrome (OMIM:194190, occasional)
- CREBBP (CREB binding lysine acetyltransferase): Menke-Hennekam syndrome 1 (OMIM:618332, 1/24)
- CTBP1 (C-terminal binding protein 1): Wolf-Hirschhorn syndrome (ORPHA:280, frequent); Wolf-Hirschhorn syndrome (OMIM:194190, occasional)
- CTNNB1 (catenin beta 1): Intellectual disability-eye abnormalities-microcephaly-peripheral spasticity syndrome (ORPHA:404473, occasional)
- DARS1 (aspartyl-tRNA synthetase 1): hypomyelination with brain stem and spinal cord involvement and leg spasticity (OMIM:615281, 1/10)
- DMRT2 (doublesex and mab-3 related transcription factor 2): spondylocostal dysostosis 7 (OMIM:621523, 1/1)
- EXT1 (exostosin glycosyltransferase 1): Multiple osteochondromas (ORPHA:321, very rare)
- EXT2 (exostosin glycosyltransferase 2): Multiple osteochondromas (ORPHA:321, very rare)
- FGFRL1 (fibroblast growth factor receptor like 1): Wolf-Hirschhorn syndrome (OMIM:194190, occasional)
- HAAO (3-hydroxyanthranilate 3,4-dioxygenase): vertebral, cardiac, renal, and limb defects syndrome 1 (OMIM:617660, 1/2)
- HNRNPH1 (heterogeneous nuclear ribonucleoprotein H1): neurodevelopmental disorder with craniofacial dysmorphism and skeletal defects (OMIM:620083, 1/7)
- HOXA13 (homeobox A13): hand-foot-genital syndrome (OMIM:140000, 1/1)
- KDM1A (lysine demethylase 1A): palatal anomalies-widely spaced teeth-facial dysmorphism-developmental delay syndrome (OMIM:616728, 2/2)
- KDM6B (lysine demethylase 6B): neurodevelopmental disorder with coarse facies and mild distal skeletal abnormalities (OMIM:618505, 2/2)
- LETM1 (leucine zipper and EF-hand containing transmembrane protein 1): Wolf-Hirschhorn syndrome (ORPHA:280, frequent); Wolf-Hirschhorn syndrome (OMIM:194190, occasional)
- MNX1 (motor neuron and pancreas homeobox 1): Currarino triad (OMIM:176450, 4/22); Currarino syndrome (ORPHA:1552, occasional)
- NCAPG2 (non-SMC condensin II complex subunit G2): Khan-Khan-Katsanis syndrome (OMIM:618460, 1/2)
- NELFA (negative elongation factor complex member A): Wolf-Hirschhorn syndrome (ORPHA:280, frequent)
- NFIA (nuclear factor I A): 1p31p32 microdeletion syndrome (ORPHA:401986, frequent)
- NOTCH3 (notch receptor 3): lateral meningocele syndrome (OMIM:130720, 1/6)
- NSD2 (nuclear receptor binding SET domain protein 2): Wolf-Hirschhorn syndrome (ORPHA:280, frequent); Wolf-Hirschhorn syndrome (OMIM:194190, occasional)
- PIGG (phosphatidylinositol glycan anchor biosynthesis class G (EMM blood group)): Wolf-Hirschhorn syndrome (ORPHA:280, frequent)
- PIK3CA (phosphatidylinositol-4,5-bisphosphate 3-kinase catalytic subunit alpha): CLOVES syndrome (OMIM:612918, occasional)
- PRMT7 (protein arginine methyltransferase 7): short stature-brachydactyly-obesity-global developmental delay syndrome (OMIM:617157, 1/1)
- RAD51 (RAD51 recombinase): Fanconi anemia complementation group R (OMIM:617244, 1/1)
- SALL1 (spalt like transcription factor 1): Townes-Brocks syndrome 1 (OMIM:107480, 2/8)
- SCAF4 (SR-related CTD associated factor 4): Fliedner-Zweier syndrome (OMIM:620511, 2/10)
- SPTSSA (serine palmitoyltransferase small subunit A): spastic paraplegia 90A, autosomal dominant (OMIM:620416, 1/2)
- SUPT16H (SPT16 homolog, facilitates chromatin remodeling subunit): neurodevelopmental disorder with dysmorphic facies and thin corpus callosum (OMIM:619480, 1/5)
- TRAF7 (TNF receptor associated factor 7): cardiac, facial, and digital anomalies with developmental delay (OMIM:618164, 3/7)
- TRAPPC14 (trafficking protein particle complex subunit 14): primary autosomal recessive microcephaly 25 (OMIM:618351, 1/3)
- VANGL1 (VANGL planar cell polarity protein 1): familial caudal dysgenesis (OMIM:600145, 1/4)
- WHCR (Wolf-Hirschhorn syndrome): Wolf-Hirschhorn syndrome (OMIM:194190, occasional)
- ZMYM2 (zinc finger MYM-type containing 2): neurodevelopmental-craniofacial syndrome with variable renal and cardiac abnormalities (OMIM:619522, 1/19)

Genes in whose patients this phenotype was looked for and not seen (1):
- SPTSSA : spastic paraplegia 90B, autosomal recessive (OMIM:620417, 0/1)

Phenotype: Tethered cord
During normal embryological development, the spinal cord first occupies the entire length of the vertebral column but goes on to assume a position at the level of L1 due to differential growth of the conus medullaris and the vertebral column. The filum terminale is a slender, threadlike structure that remains after the normal regression of the distal embryonic spinal cord and attaches the spinal cord to the coccyx. A tethered cord results if there is a thickened rope-like filum terminale which anchors the cord at the level of L2 or below, potentially causing neurologic signs owing to abnormal tension on the spinal cord.
Identifier: HP:0002144
Synonyms: Occult spinal dysraphism
Parent terms: is a Abnormal conus terminalis morphology
